Organism: Rattus norvegicus
Source: miEAA, GO Annotations indirect mature

microRNAs (2):
rno-miR-129-5p rno-miR-338-3p

microRNA set: cyclin-dependent protein serine/threonine kinase activity (GO:0004693)
